spliceosomal complex assembly (GO:0000245)
Drosophila melanogaster, FlyEnrichr library GO Biological Process GeneRIF

Set type: genes linked to the term through PubMed papers that mention both

Genes (9):
- fl(2)d (female lethal d)
- icln (icln)
- pea (peanuts)
- Rnp4F (RNA-binding protein 4F)
- snf (sans fille)
- snRNP-U1-70K (small ribonucleoprotein particle U1 subunit 70K)
- Sxl (Sex lethal)
- Tgs1 (Trimethylguanosine synthase 1)
- U2af50 (U2 small nuclear riboprotein auxiliary factor 50)
